KDM3B (lysine demethylase 3B) (part 2 of 2)
Homo sapiens, GTRD 20.06

Method: at least one ChIP-seq meta-cluster of the factor in the promoter, -1000 to +100 bp from the transcription start site

Bound genes, continued:
HID1, HIF1A, HIF1A-AS3, HIF1AN, HIGD1A, HINT3, HIP1R, HIST1H3B, HK1, HLA-DMA, HLCS, HM13, HMG20A, HMGA1, HMGB1, HMGXB3, HMGXB4, HMOX1, HNRNPA3, HNRNPD, HNRNPF, HNRNPH1, HNRNPH3, HNRNPK, HNRNPLL,
HNRNPU, HNRNPUL1, HOMER1, HOMEZ, HOOK2, HOXA10-HOXA9, HOXA13, HOXC10, HOXC5, HPS6, HRH1, HROB, HS2ST1, HS3ST1, HSD17B14, HSF2BP, HSP90AB1, HSPA1B, HSPA2, HSPA2-AS1, HSPA6, HSPA9, HSPBP1, HTATSF1, HTD2,
HTR5A, HUWE1, HYKK, ICAM3, ICE1, ICE2, IDH1, IDH3B, IDH3G, IER3, IER3IP1, IFI30, IFNWP19, IFRD2, IFT122, IFT140, IFT27, IFT38, IFT46, IFT74, IGDCC4, IGF2BP3, IGFBP3, IGFL2, IGFL4,
IGFLR1, IGLV1-47, IGLV1-51, IGLV2-33, IGLV3-19, IGSF9, IKBIP, IKBKB, IKZF2, IKZF4, IL17RA, IL17RD, IL34, IL6, ILF3, ILF3-DT, IMPG1, INCA1, INCENP, ING1, INKA1, INO80, INO80B, INO80B-WBP1, INO80C,
INPP5B, INSL6, INSR, INTS10, INTS12, INTS14, INTS4, INTS5, INTS7, IPO13, IPO4, IPO8, IPPK, IQCH, IQCH-AS1, IQGAP1, IQUB, IREB2, IRF2BP1, IRF6, IRF9, IRGQ, ISG20, ISG20L2, ISLR2,
IST1, ISY1, ISY1-RAB43, ITFG1, ITFG2, ITFG2-AS1, ITGA3, ITGA5, ITGA7, ITGB1BP1, ITGB5, ITIH4, ITLN2, ITPKC, ITPR1, ITPRID2, JADE2, JOSD1, JOSD2, JSRP1, JUP, KAT14, KAT5, KATNBL1, KBTBD6,
KBTBD6-DT, KBTBD7, KCNAB2, KCNH1, KCNIP2, KCP, KCTD11, KCTD2, KCTD5, KCTD7, KCTD9, KDM1A, KDM3A, KDM4C, KDM6B, KDM7A, KDM7A-DT, KDM8, KDSR, KHDC4, KHNYN, KIAA0825, KIAA1191, KIAA1586, KIAA1671,
KICS2, KIF18A, KIF1C, KIF22, KIF26A, KIFC2, KIFC3, KIN, KIRREL3, KLC2, KLC4, KLF13, KLHDC10, KLHDC3, KLHDC4, KLHDC9, KLHL20, KLHL28, KLHL32, KLRC2, KMT2D, KMT5A, KPNA2, KPNA6, KPNB1,
KPNB1-DT, KRT15, KRT7, KRT7-AS, KRT8, KRTDAP, KSR1, KYAT1, L3MBTL1, LACTB2-AS1, LAMA3, LAMTOR2, LANCL2, LARP1, LARP4B, LASP1, LBX2, LCMT1, LCMT1-AS1, LCORL, LDHA, LDHBP1, LEMD3, LENG9, LGI4,
LIMCH1, LIMD1, LIMK2, LINC00229, LINC00240, LINC00574, LINC00620, LINC00662, LINC00853, LINC00886, LINC00957, LINC01098, LINC01140, LINC01270, LINC01275, LINC01278, LINC01322, LINC01399, LINC01426, LINC01569, LINC01600, LINC01637, LINC01775, LINC01843, LINC01849,
LINC01864, LINC01890, LINC01910, LINC01923, LINC01968, LINC02029, LINC02118, LINC02168, LINC02236, LINC02288, LINC02366, LINC02372, LINC02453, LINC02458, LINC02525, LINC02615, LINC02709, LINC02733, LINC02800, LINC02846, LINC02882, LINC02944, LINC02987, LINC03009, LINC03050,
LINGO1, LINS1, LIPT2, LIPT2-AS1, LIX1L-AS1, LLGL2, LMAN2L, LMLN, LMNA, LNC-LBCS, LNPEP, LOC100128079, LOC100128770, LOC100131041, LOC100288637, LOC100289230, LOC100422399, LOC100506474, LOC100652758, LOC100996660, LOC101926907, LOC101927344, LOC101927413, LOC101927822, LOC101929566,
LOC101929609, LOC101929657, LOC102723971, LOC102724087, LOC105370061, LOC105370532, LOC105371062, LOC105371240, LOC105371773, LOC105372165, LOC105372430, LOC105372710, LOC105373974, LOC105374235, LOC124900193, LOC124900275, LOC124900282, LOC124900316, LOC124902860, LOC124903031, LOC124903667, LOC124903956, LOC124904542, LOC124904634, LOC124904769,
LOC124904890, LOC124906712, LOC127814295, LOC284788, LOC389602, LOC730668, LONP2, LOXHD1, LPIN3, LRFN4, LRIG2, LRP10, LRR1, LRRC23, LRRC37A5P, LRRC40, LRRC41, LRRC45, LRRC49, LRRC58, LRRC8A, LRRC8C, LSG1, LSM11, LSM14B,
LSM5, LTAP1, LTBP1, LTBP3, LTBP4, LTK, LTN1, LUC7L2, LUCAT1, LY6G5C, LYPD5, LYPLAL1, LYPLAL1-DT, LYRM2, LYRM4, LYSMD1, LZIC, LZTS2, MACC1, MACROD1, MAD2L1BP, MADD, MAFA, MAFB, MAFF,
MAFG, MAFK, MAGI1, MAGOH, MAGOH-DT, MAK16, MALL, MAML1, MAML3, MAP1LC3B, MAP2K4, MAP3K11, MAP3K12, MAP3K3, MAP3K6, MAP3K9, MAP3K9-DT, MAP4K1, MAP4K3, MAP4K3-DT, MAP4K5, MAPK10, MAPK14, MAPKAPK5, MAPKAPK5-AS1,
MAPT, MARS1, MAST1, MAT2B, MATCAP1, MATN1, MAZ, MBD1, MBD5, MBD6, MBTPS1, MCCC2, MCL1, MCM10, MCM8, MCM9, MCMBP, MCOLN1, MCRIP1, MDC1, MDH1, MDH2, MDM2, MEA1, MED1,
MED13, MED20, MED23, MED24, MED29, MED4, MEF2C, MEF2C-AS1, MEF2C-AS2, MEGF6, MEIS2, MELK, MEMO1, MERTK, METAP2, METTL15, METTL16, METTL18, METTL21A, METTL25, METTL2B, METTL3, METTL8, METTL9, MEX3B,
MFGE8, MFN2, MFSD12, MFSD8, MGAT4B, MGC12916, MGLL, MGRN1, MHENCR, MIA3, MIAT, MIB2, MICB, MID2, MIDN, MIER1, MIIP, MIMS1, MINCR, MINDY2, MINDY2-DT, MINK1, MIR1322, MIR141, MIR191,
MIR200C, MIR200CHG, MIR2113HG, MIR22HG, MIR3143, MIR3185, MIR3189, MIR3193, MIR3621, MIR3939, MIR4300HG, MIR4453HG, MIR4470, MIR449C, MIR4505, MIR4519, MIR4522, MIR4531, MIR4669, MIR4672, MIR5188, MIR548AL, MIR548AW, MIR5696, MIR638,
MIR6781, MIR6853, MIR7-3, MIR7-3HG, MIR7153, MIR7157, MIR759, MIR760, MIR762HG, MIR7977, MIS12, MIS18A, MIS18BP1, MKRN3, MLEC, MLF2, MLH1, MLH3, MLST8, MLXIPL, MMACHC, MMP11, MMP15, MMRN1, MMS19,
MMS22L, MMUT, MNAT1, MNT, MOB4, MOK, MORC2, MOV10L1, MPG, MPV17L2, MRFAP1, MRFAP1L1, MRFAP1L2, MRGPRG-AS1, MRO, MRPL11, MRPL16, MRPL17, MRPL20-AS1, MRPL24, MRPL32, MRPL34, MRPL38, MRPL39, MRPL44,
MRPL45, MRPL52, MRPL57, MRPS10, MRPS11, MRPS15, MRPS23, MRPS27, MRPS31P5, MRPS33, MRPS7, MRTO4, MSC-AS1, MSH5, MSH5-SAPCD1, MSL1, MSL3P1, MST1R, MTA2, MTCH2, MTERF4, MTF2, MTFR1, MTFR2, MTIF2,
MTREX, MTTP, MUC1, MUCL1, MUS81, MVB12A, MVD, MVP, MXD1, MXD4, MXI1, MYCL, MYCN, MYG1, MYG1-AS1, MYH10, MYH9, MYL5, MYO1E, MYORG, MZT2A, N4BP2L2, NADK2, NAE1, NAGK,
NAGPA, NAGPA-AS1, NANS, NAP1L4, NAPA, NAPRT, NATD1, NAV1, NAXD, NBEAL1, NBN, NBPF15, NCAPG2, NCBP2L, NCEH1, NCKIPSD, NCLN, NCOA5, NCOR2, NCSTN, NDC1, NDRG1, NDST1, NDST3, NDUFA10,
NDUFA5, NDUFA6, NDUFA6-DT, NDUFAF3, NDUFAF6, NDUFAF8, NDUFB10, NDUFB9, NDUFS2, NDUFS7, NDUFV2, NEAT1, NEDD4L, NEIL1, NEK2-DT, NEK5, NELFE, NEMF, NES, NEURL4, NF2, NFASC, NFATC4, NFE2L1, NFE2L1-DT,
NFE2L2, NFIA, NFKB1, NFKB2, NFKBIL1, NFXL1, NHLRC3, NHP2, NIBAN1, NIBAN2, NIN, NIPSNAP1, NKAIN4, NKAPD1, NKX1-2, NLN, NLRP12, NLRX1, NME1, NME1-NME2, NME3, NME6, NME7, NMNAT1, NNMT,
NOL11, NOL12, NOL6, NOL7, NOL8, NOP10, NOP56, NOTCH2P1, NOX5, NPDC1, NPLOC4, NPR1, NPRL2, NPTN, NPY1R, NR2C1, NR2C2AP, NR2F1, NR2F1-AS1, NR3C2, NR4A3, NRBF2, NRDC, NSA2, NSG2,
NSL1, NSUN3, NT5C, NTMT1, NTRK1, NTSR1, NUB1, NUDCD1, NUDT15, NUDT3, NUDT9, NUF2, NUFIP2, NUMA1, NUP160, NUP205, NUP214, NUP85, NUS1, NUTF2, NUTM1, NVL, NXN, NXPE3, OAZ1,
ODAD3, ODF2, ODR4, OGDH, OGFOD2, OGT, OLFM1, OLFML3, OMA1, ORC4, ORMDL1, ORMDL2, ORMDL3, OSBP, OSBP2, OSER1, OSER1-DT, OSGIN1, OSR2, OTUD6B, OTUD6B-AS1, OXCT1, P4HB, PAF1, PAFAH2,
PAIP2, PAIP2B, PAK1IP1, PALB2, PALM, PALS1, PANK1, PANK3, PANK4, PAPSS1, PAQR4, PARD6B, PARL, PARM1, PARN, PARP3, PATZ1, PAXBP1, PBRM1, PBX1, PBX4, PCARE, PCAT7, PCBD2, PCBP1,
PCBP1-AS1, PCBP2, PCBP4, PCCA, PCDH1, PCDHB10, PCDHGB2, PCGF3-AS1, PCID2, PCLAF, PCM1, PCNA, PCNP, PCNX3, PCNX4, PCNX4-DT, PCSK5, PCTP, PDAP1, PDCD6, PDCL, PDE4C, PDE7B-AS1, PDGFRA, PDIA6,
PDP1, PDP2, PDS5B, PDXK, PDZD7, PDZD8, PDZD9, PEAK1, PEBP1, PEDS1, PEDS1-UBE2V1, PEMT, PER1, PES1, PET100, PET117, PEX10, PEX13, PEX16, PEX3, PEX39, PFKFB3, PFKFB3-AS1, PFKM, PGCKA1,
PGD, PGK1, PGM2L1, PGP, PGPEP1, PGRMC2, PHB1, PHF13, PHKG2, PHLDB1, PHLPP1, PHOSPHO1, PHOSPHO2, PHTF2, PHYH, PI4KB, PIBF1, PICART1, PIGA, PIGB, PIGBOS1, PIGL, PIH1D1, PIH1D2, PIK3C3,
PIK3R2, PIKFYVE, PIM1, PIN4, PIP4K2B, PIP5KL1, PITPNM1, PKMYT1, PKN3, PKNOX1, PLA2G12A, PLA2G15, PLA2G4D, PLAC9, PLAC9P1, PLBD2, PLCB4, PLCD3, PLD1, PLD6, PLEC, PLEKHF2, PLEKHG1, PLEKHG2, PLEKHJ1,
PLEKHM3, PLK2, PLK3, PLOD3, PLSCR2, PLXDC1, PLXNB2, PLXNB3, PMEL, PMFBP1, PMM1, PMPCB, PMS1, PMS2P4, PNKD, PNN, PNO1, PNPLA8, PNRC1, PNRC1-DT, PNRC2, POC1A, POC1B-GALNT4, POFUT4, POGLUT2,
POLA2, POLD1, POLD3, POLD4, POLDIP3, POLE3, POLG, POLG-DT, POLG2, POLH, POLQ, POLR1C, POLR1F, POLR1G, POLR2C, POLR2E, POLR2F-AS1, POLR2M, POLR3A, POLR3C, POLR3F, POM121, POMGNT1, POMT1, POP4,
POT1, POU2F3, POU6F2, PPA2, PPAN, PPAN-P2RY11, PPARD, PPFIA3, PPIAP68, PPIB, PPIL2, PPIL4, PPIL6, PPIP5K2, PPL, PPM1B, PPM1F, PPM1J, PPM1L, PPP1R11, PPP1R12B, PPP1R13L, PPP1R14B, PPP1R14B-AS1, PPP1R35,
PPP1R37, PPP1R3E, PPP2R3B, PPP2R5A, PPP2R5B, PPP2R5E, PPP3CA, PPP3CC, PPP3R1, PPP5D1P, PPP6C, PPP6R2, PPRC1, PPT1, PPT2, PRAF2, PRDM16, PRDX1, PRDX5, PRECSIT, PREX1, PRIM2, PRKAB2, PRKAR2A, PRKAR2A-AS1,
PRKCD, PRKCE, PRKCSH, PRLR, PRMT3, PRND, PRO1804, PROSER1, PROSER2, PRP4K, PRPF18, PRPF19, PRPF4, PRPSAP1, PRR11, PRR14, PRR14L, PRR7, PRRC2A, PRRT1, PRRT2, PRSS16, PRSS22, PRSS48, PSAP,
PSKH2, PSMA1, PSMA2, PSMA2P3, PSMB10, PSMB7, PSMC1, PSMC2, PSMC3IP, PSMC4, PSMC5, PSMD1, PSMD11, PSMD12, PSMD14, PSMD14-DT, PSMD3, PSMD4, PSMD9, PSME3, PSMF1, PSMG1, PSMG2, PSPH, PSRC1,
PSTK, PTBP1, PTCD1, PTEN, PTGES2, PTGES2-DT, PTGR1, PTH1R, PTK6, PTK7, PTMA, PTP4A2, PTPA, PTPN1, PTPN13, PTPN14, PTPRA, PTPRF, PTPRG, PTPRH, PUF60, PUM3, PURA, PUS10, PXN,
PXN-AS1, PYROXD2, PYURF, QRICH1, RAB10, RAB11A, RAB11FIP1, RAB11FIP5, RAB13, RAB25, RAB26, RAB27A, RAB2B, RAB30, RAB30-DT, RAB37, RAB3D, RAB3IL1, RAB4B, RAB5B, RAB5C, RAB5IF, RAB6A, RABAC1, RABGAP1L,
RABGAP1L-DT, RABGEF1, RABGGTB, RABL2A, RAC3, RACGAP1, RAD23A, RAD51AP1, RAD52, RAD54L, RAD9A, RAD9B, RAF1, RALB, RALGAPB, RALGDS, RALGPS1, RAMP1, RANBP1, RANBP9, RANGAP1, RAP2B, RAPGEF3, RARG, RASA1,
RASAL2, RASAL2-AS1, RASGRF1, RASGRP3, RASSF5, RBAK, RBAK-RBAKDN, RBBP4, RBBP5, RBBP8, RBBP8NL, RBKS, RBL1, RBM14, RBM17, RBM23, RBM25, RBM28, RBM3, RBM33, RBM33-DT, RBM39, RBM45, RBM4B, RBM8A,
RBPMS, RBSN, RCAN1, RCC1, RCCD1, RDH10, RDH10-AS1, RDH5, RELL1, RELT, REPS1, RERE, RESF1, REST, RETREG1, REV1, REV3L, REX1BD, REXO1, REXO2, REXO4, REXO5, RFC2, RFESD, RFX2,
RGL2, RGPD8, RGS3, RGS5, RGS6, RHBDF1, RHEB, RHOA, RHOBTB2-AS1, RHOBTB3, RHOC, RHOF, RIF1, RILP, RIMOC1, RIOK3, RMC1, RMI1, RMND1, RMND5A, RMRP, RN7SKP152, RN7SL2, RN7SL371P, RN7SL382P,
RN7SL444P, RN7SL688P, RN7SL736P, RNA5SP283, RNA5SP323, RNA5SP456, RNASE4, RND2, RND3, RNF11, RNF115, RNF121, RNF13, RNF130, RNF14, RNF145, RNF146, RNF149, RNF166, RNF187, RNF220, RNF223, RNF34, RNFT1, RNFT1-DT,
RNH1, RNU1-38P, RNU1-8P, RNU2-2, RNU4-1, RNU4-2, RNU6-1, RNU6-1309P, RNU6-841P, RNU6-883P, RNU7-27P, RNVU1-14, RNVU1-19, RNVU1-6, RNY4, ROBO3, RORA-AS1, RPA2, RPA3, RPF2, RPGRIP1L, RPL10A, RPL11, RPL13P5, RPL17,
RPL17-C18orf32, RPL18A, RPL21, RPL23AP7, RPL26, RPL26L1, RPL26L1-AS1, RPL27, RPL27A, RPL28, RPL30P9, RPL31P50, RPL35, RPL35A, RPL38, RPL7, RPLP0, RPLP0P12, RPLP0P2, RPP14, RPP25L, RPP38, RPP38-DT, RPRD1A, RPS11,
RPS12, RPS14, RPS15A, RPS17, RPS19BP1, RPS20, RPS20P29, RPS21, RPS21-DT, RPS23, RPS25, RPS26, RPS27, RPS29, RPS2P46, RPS3, RPS7, RPSAP31, RPTOR, RRAGA, RRAGD, RRAS, RRBP1, RRP1B, RRP9,
RRS1, RRS1-DT, RSBN1L, RSF1, RSPH3, RSPO2, RSRC1, RTBDN, RTEL1, RTEL1-TNFRSF6B, RTF2, RTL9, RUFY1, RUFY4, RWDD1, RXRB, RXYLT1, RYK, S100A10, S100A11, S100A16, S100A2, S100PBP, SACM1L, SAE1,
SAFB, SAFB2, SAMD4A, SAMD4B, SAMTOR, SAP30, SAP30-DT, SARDH, SARNP, SART3, SATB2, SAXO1, SAXO5, SAYSD1, SBDS, SCAF11, SCAI, SCAMP4, SCAMP5, SCARNA2, SCN4B, SCP2, SCRIB, SCRN2, SCTR-AS1,
SDAD1, SDAD1P1, SDHAF3, SDHAP3, SDHB, SDHD, SDK2, SDSL, SEC11C, SEC14L5, SEC22B, SEC22C, SEC31B, SEC61B, SECISBP2, SECISBP2L, SEL1L3, SELENOF, SELENOH, SELENOI, SELENOM, SELL, SEMA3B, SEMA6A, SENP1,
SENP2, SENP3, SEPTIN7P9, SERINC2, SERPINA7, SERPINB8, SERTAD3, SERTAD3-AS1, SESN2, SETD4, SETD5, SETDB2, SETX, SEZ6L, SF3A2, SF3A3, SF3B1, SF3B3, SF3B4, SF3B5, SF3B6, SFI1, SFN, SFPQ, SFR1,
SFXN1, SGK1, SGO2, SGPL1, SGSM1, SGTA, SH2B1, SH2D3A, SH2D6, SH3GL1, SH3RF2, SH3TC1, SHB, SHLD3, SHOC1, SHPRH, SIAE, SIK2, SINHCAF, SIPA1L3, SIRT6, SIX2, SIX5, SKA2, SKA3,
SKAP1-AS2, SKIC2, SKIC3, SLBP, SLC12A9, SLC16A3, SLC19A2, SLC24A1, SLC25A10, SLC25A19, SLC25A32, SLC25A39, SLC25A40, SLC25A42, SLC25A44, SLC25A45, SLC25A51, SLC25A53, SLC26A6, SLC27A1, SLC2A4, SLC30A5, SLC31A2, SLC33A1, SLC35A3,
SLC35B1, SLC35E2B, SLC35E4, SLC35G1, SLC36A1, SLC38A10, SLC39A11, SLC39A3, SLC39A6, SLC39A7, SLC39A8, SLC3A2, SLC41A2, SLC44A2, SLC46A3, SLC4A2, SLC52A3, SLC60A1, SLC67A1, SLC6A6, SLC7A11, SLC7A7, SLC8B1, SLC9A1, SLC9A3-OT1,
SLC9A6, SLC9B1, SLCO3A1, SLF1, SLFN12, SLK, SLMAP, SLTM, SMAD2, SMAD5, SMAD6, SMARCA2, SMARCAD1, SMARCAD1-DT, SMARCD1, SMARCD2, SMARCD3, SMC2, SMC3, SMC4, SMG6, SMIM12, SMIM13, SMO, SMPD2,
SMPD4BP, SMTNL2, SMYD3, SNAI3-AS1, SNAPC2, SNAPC4, SNCAIP-AS3, SND1, SNHG1, SNHG10, SNHG12, SNHG17, SNHG19, SNHG25, SNHG3, SNHG32, SNHG5, SNHG8, SNORA13, SNORA16A, SNORA24, SNORA37, SNORA50C, SNORD101, SNORD104,
SNORD15A, SNORD25, SNORD26, SNORD45C, SNORD48, SNORD54, SNORD58B, SNORD60, SNORD84, SNRNP35, SNRPA, SNRPA1, SNRPA1-DT, SNRPB2, SNRPE, SNRPF, SNRPF-DT, SNU13, SNUPN, SNX10, SNX12, SNX15, SNX17, SNX18, SNX19,
SNX24, SOAT1, SOCS1, SOCS2, SOCS3, SOCS7, SOD1, SOD2, SORBS3, SORD, SOS1, SOX2-OT, SP140L, SPA17, SPACA6, SPAG1, SPAG7, SPAG9, SPAST, SPATA1, SPATA20, SPATA41, SPATS2, SPCS1, SPECC1,
SPECC1L, SPEF1, SPEF2, SPG11, SPINT2, SPIRE2, SPOCD1, SPOP, SPRED2, SPRY4, SPTLC2, SREBF2, SREK1, SRFBP1, SRP9, SRRM5, SRRT, SRSF11, SRSF4, SSBP1, SSNA1, SSR3, SSR4, SSX2IP, ST13,
ST20, ST20-MTHFS, STAG1, STAG1-DT, STAG2, STAM, STAM-DT, STAM2, STARD4, STARD6, STARD7, STAT1, STAT2, STAT3, STAT6, STEAP1, STK17A, STK32B, STMN3, STPG1, STRAP, STRBP, STRN4, STT3A, STT3A-AS1,
STT3B, STUM, STX16, STX16-NPEPL1, STX18, STX18-AS1, STX1A, STX6, STX7, STX8, STXBP1, STYK1, STYXL1, SUCLG1, SUDS3, SUFU, SULF2, SUMO2, SUOX, SUPT5H, SV2B, SVIL-AS1, SWT1, SYCE1L, SYMPK,
SYN3, SYS1, SYS1-DBNDD2, SYT7, SYVN1, TACO1, TADA1, TAF11, TAF12, TAF13, TAF1C, TAF3, TAF4, TAFA2, TAGAP-AS1, TALDO1, TAOK1, TAOK3, TAP2, TARBP1, TARBP2, TARDBP, TARID, TATDN1, TATDN3,
TAX1BP1-AS1, TBC1D2, TBC1D22A, TBC1D2B, TBC1D4, TBCCD1, TBCK, TBL1X, TBL2, TCEA1, TCEA2, TCEANC2, TCF3, TCTA, TCTN3, TDG, TECPR2, TECR, TEDC1, TENT5A, TEPSIN, TESC, TESK2, TEX2, TEX48,
TFAP2E, TFAP4, TFDP1, TFDP2, TGFBR2, THADA, THAP1, THAP10, THAP12, THAP8, THBS3-AS1, THEM4, THOC1, THSD4, THTPA, THUMPD2, TIFA, TIGD5, TIMM10, TIMM22, TIMM8B, TINAGL1, TIPARP, TIPRL, TK1,
TK2, TKT, TLCD1, TLCD3B, TLDC2, TLE3, TLL2, TLN1, TLR1, TLR6, TM2D2, TM4SF18, TM7SF2, TM7SF3, TMA7, TMBIM4, TMBIM6, TMC4, TMCC2, TMCO1, TMED1, TMED3, TMEM105, TMEM106B, TMEM108,
TMEM11, TMEM11-DT, TMEM117, TMEM135, TMEM145, TMEM161A, TMEM167A, TMEM167B, TMEM170A, TMEM179B, TMEM184A, TMEM186, TMEM205, TMEM245, TMEM248, TMEM250, TMEM254, TMEM259, TMEM266, TMEM33, TMEM39B, TMEM41B, TMEM59, TMEM60, TMEM63C,
TMEM64, TMEM70, TMEM82, TMF1, TMOD1, TMT1B, TMTC2, TMTC3, TNC, TNFRSF19, TNFRSF1A, TNFRSF21, TNFRSF8, TNIK, TNNT1, TNNT2, TNRC6C-AS1, TNS2, TNS2-AS1, TOB2, TOGARAM1, TOM1, TOMM40L, TOMM5, TOMM6,
TOR1AIP1, TOR2A, TOR4A, TOX4, TP53I11, TP53RK, TPD52L1, TPGS1, TPH2, TPI1, TPK1, TPM1, TPR, TPRA1, TPRG1, TPRKB, TRAF3IP2-AS1, TRAF7, TRAFD1, TRAM1, TRAPPC13, TRAPPC14, TRAPPC2B, TRAPPC3, TRAPPC4,
TRAPPC6A, TRAPPC6B, TRAPPC9, TRAV12-1, TRAV41, TRBV13, TRBV8-1, TREX1, TRGV7, TRGV9, TRIAP1, TRIB1, TRIB2, TRIB3, TRIM23, TRIM33, TRIM36, TRIM47, TRIM52, TRIOBP, TRIP12, TRIP4, TRIQK, TRMT10A, TRMT112,
TRMT1L, TRMT2A, TRMT6, TRPC4AP, TRPT1, TRUB2, TSC1, TSC22D1, TSC22D3, TSC22D4, TSEN15, TSEN54, TSFM, TSHR, TSLIG1, TSN, TSNAX, TSNAX-DISC1, TSNAX-DT, TSPAN17, TSPAN7, TSPEAR-AS1, TSR2, TSSC4, TTC13,
TTC21A, TTC23, TTC24, TTC27, TTC32, TTC34, TTC5, TTC8, TTI2, TTLL1, TTLL5, TTLL6, TUBB3, TUBB8P1, TUBGCP6, TUFM, TUSC2, TXNL4B, TYW1, U2SURP, U2SURP-AS1, U47924.2, UACA, UBA1, UBA52,
UBALD2, UBAP2L, UBASH3B, UBB, UBC, UBE2B, UBE2D3, UBE2F, UBE2F-SCLY, UBE2I, UBE2L6, UBE2Q1, UBE2V1, UBE2V1P4, UBE3B, UBE3C, UBE3D, UBFD1, UBOX5, UBQLN4, UBR2, UBR7, UBTF, UBXN1, UBXN2A,
UBXN2B, UBXN4, UBXN8, UFM1, UGGT1, UHRF2, UIMC1, UMAD1, UNC45A, UPF1, UPF2, UQCC6, UQCRH, UQCRQ, UROD, USF2, USHBP1, USP19, USP2, USP2-AS1, USP21, USP3-AS1, USP44, USPL1, UTP23,
UTP25, UTRN, UVSSA, VAMP4, VAMP8, VAPA, VARS2, VASP, VCP, VCPIP1, VDAC2, VEGFA, VEPH1, VEZF1, VEZT, VGF, VHL, VILL, VIM, VIPAS39, VIPR1, VIRMA, VIRMA-DT, VPS13C, VPS13D,
VPS18, VPS26A, VPS26C, VPS28, VPS29, VPS35L, VPS36, VPS41, VPS45, VPS51, VPS72, VPS9D1, VPS9D1-AS1, VSIG1, VSIG10, VTA1, VTCN1, VTRNA1-2, VTRNA1-3, WASF1, WBP4, WDFY1, WDFY2, WDPCP, WDR1,
WDR11, WDR11-DT, WDR13, WDR36, WDR37, WDR38, WDR43, WDR45B, WDR6, WDR62, WDR74, WDR81, WDR83, WDR83OS, WDR87, WDR89, WDTC1, WEE2-AS1, WHR1, WIPI1, WIZ, WNT10B, WNT2B, WRAP73, WRNIP1,
WSB1, WSB2, WTAP, WWC1, XAB2, XKR4-AS1, XNDC1N, XPNPEP1, XPNPEP3, XPO5, XPOTP1, XRCC4, XXYLT1, YAP1, YARS1, YARS2, YIPF3, YJU2B, YLPM1, YPEL5, YTHDF2, YWHAE, Y_RNA, Z82214.1, Z82244.2,
Z95114.4, Z97653.1, Z99572.1, ZBBX, ZBED5, ZBED5-AS1, ZBTB14, ZBTB35, ZBTB4, ZBTB40, ZBTB45, ZC3H10, ZC3H12A, ZC3H18, ZC3H4, ZC3HAV1, ZDHHC1, ZDHHC5, ZER1, ZFAND1, ZFAND3, ZFAND3-DT, ZFHX2, ZFP1, ZFYVE1,
ZFYVE28, ZKSCAN2, ZKSCAN5, ZMAT2, ZMAT3, ZMPSTE24, ZMYM5, ZMYND10, ZMYND15, ZMYND8, ZNF114, ZNF133, ZNF175, ZNF181, ZNF185, ZNF212, ZNF213, ZNF213-AS1, ZNF221, ZNF224, ZNF226, ZNF227, ZNF25, ZNF25-DT, ZNF252P,
ZNF252P-AS1, ZNF274, ZNF280B, ZNF283, ZNF286A, ZNF3, ZNF302, ZNF318, ZNF324B, ZNF337, ZNF33B, ZNF341, ZNF341-AS1, ZNF35, ZNF354A, ZNF354B, ZNF37A, ZNF383, ZNF385A, ZNF394, ZNF395, ZNF44, ZNF443, ZNF444, ZNF446,
ZNF451, ZNF490, ZNF491, ZNF497, ZNF500, ZNF524, ZNF544, ZNF547, ZNF559, ZNF559-ZNF177, ZNF567, ZNF56P, ZNF572, ZNF573, ZNF575, ZNF576, ZNF581, ZNF585B, ZNF593, ZNF594, ZNF594-DT, ZNF598, ZNF600, ZNF609, ZNF616,
ZNF627, ZNF628, ZNF652, ZNF678, ZNF687, ZNF696, ZNF708, ZNF721, ZNF76, ZNF791, ZNF799, ZNF81, ZNF821, ZNF823, ZNF84, ZNF84-DT, ZNF843, ZNF892, ZNHIT1, ZNHIT2, ZNHIT3, ZNRD2, ZPR1, ZRANB2, ZRANB2-DT,
ZSCAN16, ZSCAN31, ZSWIM4, ZSWIM8, ZZEF1
